Ubr3
Mus musculus, miEAA, miRTarBase mature

microRNAs (8):
mmu-miR-669c-5p, mmu-miR-494-3p, mmu-miR-335-3p, mmu-miR-26a-5p, mmu-miR-541-5p, mmu-miR-17-5p, mmu-miR-340-5p, mmu-miR-677-5p
